# positive regulation of transforming growth factor beta1 production (GO:0032914)

Organism: Mus musculus
Source: miEAA, GO Annotations mature

microRNAs (1):
mmu-miR-34a-5p
